Organism: Homo sapiens
Source: miEAA, miRTarBase mature

microRNAs (1):
- hsa-miR-218-5p

microRNA set: CFAP97
